# MAPK11 (mitogen-activated protein kinase 11)

Organism: Homo sapiens
Source: KEA3, PTMsigDB library
Content: substrates from PTMsigDB

Substrates (16):
ATF7 CCND3 CDC25B E2F1 EEF2K EGFR EWSR1 GYS1 HNF4A HSF1 MAPK11 MAPKAPK5 NR3C1 PRKCE RPTOR SOD2
